Organism: Caenorhabditis elegans
Source: Gene Ontology annotations
Aspect: biological process
Further genes annotated only to more specific terms: 471
Evidence codes: IBA biological aspect of ancestor; IEA electronic annotation; IMP mutant phenotype; TAS traceable author statement

Genes annotated directly (5):
- adr-1 (A-to-I RNA editing regulator adr-1): involved in, IEA; IBA
- D2005.1 (A to I editase domain-containing protein): involved in, IEA; IBA
- crn-3 (Exosome complex component 10 homolog): involved in, TAS PMID:12718884; IEA
- adr-2 (Double-stranded RNA-specific adenosine deaminase adr-2): involved in, IEA; IBA
- crn-5 (Exosome complex component RRP46 homolog): involved in, IMP PMID:12718884

Genes annotated directly: involved in, IEA (45):
rnp-4, let-716, exos-1, suf-1, syf-3, K07E8.7, sart-3, drsh-1, T14B4.1, B0213.21, dkc-1, trm-2A, B0213.22, Y62E10A.24, C41G6.17, clpf-1, pnpt-1, K07C10.6, swp-1, T10H4.17, snr-1, Y45F3A.9, nol-9, popl-4, hpo-31,
sap-140, ZK1127.5, snr-3, dcr-1, wbp-11, rtcb-1, Y71D11A.7, mrpl-44, sap-49, nsun-1, lsm-4, Y25C1A.8, prp-6, Y74C9A.6, prp-39, ssb-1, F43A11.8, Y67A10A.14, exos-9, syf-1

Genes annotated directly: involved in, IBA (7):
- ZK632.11 (uncharacterized protein)
- mut-7 (Exonuclease mut-7)
- Y49F6B.2
- Y17G7B.12 (RNA exonuclease 4)
- Y34D9A.7 (PSP domain-containing protein;PSP proline-rich domain-containing protein)
- ZK1098.3 (uncharacterized protein)
- Y57A10A.13 (3'-5' exonuclease domain-containing protein)

GO term: RNA processing
Any process involved in the conversion of one or more primary RNA transcripts into one or more mature RNA molecules.
Identifier: GO:0006396
Parent terms: is a primary metabolic process; part of gene expression; part of RNA biosynthetic process
Child terms with annotated genes: tRNA-type intron splice site recognition and cleavage (2); mitochondrial RNA processing (12); RNA 5'-end processing (18); rRNA processing (147); mRNA processing (212); tRNA processing (87); RNA splicing (180); snRNA processing (24); RNA 3'-end processing (68); sno(s)RNA processing (8); regulatory ncRNA processing (44)
